# Effector T(Teff) cell, Pancreas, Pancreatic cancer

Organism: Mus musculus
Source: CellMarker 2.0
Tissue: Pancreas
Condition: Pancreatic cancer

Marker genes (3):
- Cd3e (CD3 antigen, epsilon polypeptide): reported as CD3; experiment (PMID 35348629)
- Foxp3 (forkhead box P3): experiment (PMID 35348629)
- Cd4 (CD4 antigen): experiment (PMID 35348629)

Cell Ontology: CL:0000911
Papers: Identification of Functional Heterogeneity of Carcinoma-Associated Fibroblasts with Distinct IL-6 Mediated Therapy Resistance in Pancreatic Cancer. Cancer discovery 2022 (PMID 35348629)
